Organism: Pseudomonas aeruginosa PAO1
Source: Gene Ontology annotations
Aspect: molecular function
Evidence codes: IBA biological aspect of ancestor; IEA electronic annotation

Genes annotated directly (2):
- aat: enables, IEA; IBA
- PA2618: enables, IEA

GO term: leucyl-tRNA--protein transferase activity
Catalysis of the reaction: L-leucyl-tRNA(Leu) + N-terminal L-arginyl-[protein] = H+ + N-terminal L-leucyl-L-arginyl-[protein] + tRNA(Leu). Can also transfer the leucyl residue on an N-terminal L-lysyl residue.
Identifier: GO:0008914
Parent terms: is a aminoacyltransferase activity; is a catalytic activity, acting on a protein; is a catalytic activity, acting on a tRNA
